# neuron physiology variant

Organism: Caenorhabditis elegans
Source: WormEnrichr library Phenotype AutoRIF Predicted zscore
Set type: genes predicted for the term from their co-expression with genes already linked to it

Genes (199):
lgc-39 tsp-7 cab-1 nhr-1 dgk-5 F44G4.7 kin-1 unc-10 scd-2 lron-14 lad-2 lge-1 gbb-2 cest-19 mapk-15 nep-11 snet-1 trk-1 T27A10.2 unc-9 twk-43 acr-2 W03G11.4 zfh-2 twk-17
marc-5 npr-29 ida-1 T06G6.3 exp-2 glc-3 rga-6 B0198.3 unc-79 ncx-4 madd-4 unc-104 ZK54.3 nlr-1 T28D6.4 mfsd-6 slo-1 unc-36 nlp-21 mtd-1 glr-5 syg-1 mpz-1 sol-1 DH11.5
F28E10.1 lgc-56 egl-2 npr-18 lron-5 unc-58 nlp-99 ptp-1 unc-77 dmsr-8 H11E01.3 C06E7.2 K09E4.4 pdf-1 VM106R.1 sphr-1 mec-9 Y64G10A.7 F57C7.4 arcp-1 unc-14 dop-2 shk-1 mec-7 R13H7.2
ZK287.1 gpr-158 gcy-32 pll-1 sbt-1 plc-1 gbb-1 ilcr-1 C34B4.3 F21C10.3 lgc-4 C29H12.6 unc-46 tag-180 unc-2 mec-17 sto-2 unc-43 che-12 K05F1.6 npr-16 nca-2 ptp-3 dop-5 F54E4.3
znf-474 pde-4 nep-21 rhgf-1 sad-1 pghm-1 zag-1 che-3 pitp-1 ZC581.9 flp-1 tbc-18 klp-4 acy-1 glr-1 lim-9 nlp-14 gsa-1 clh-2 pde-1 nrx-1 H10E21.5 sipa-1 ift-139 srsy-2
egl-19 cah-2 lgc-38 bug-1 snt-4 mec-1 flp-9 npr-2 kvs-2 unc-103 acy-2 unc-86 mec-18 fmil-1 seb-3 jip-1 abts-3 lev-10 unc-73 aex-3 snn-1 frm-3 unc-80 kcnl-3 cha-1
syd-1 clip-1 unc-70 ZK265.7 plx-2 unc-1 qui-1 ZC443.4 gar-2 cmk-1 C26D10.6 dgk-1 tyra-3 unc-18 F54G2.1 kin-29 lron-6 slo-2 rgs-6 cpna-5 F32B5.7 pgal-1 frm-8 tmem-132 inx-1
tbc-16 K02F2.5 F10E7.9 K09F5.6 acr-12 jnk-1 cdka-1 unc-41 rbf-1 T28D6.5 ser-2 lgc-58 lim-4 W05H12.1 H01G02.3 apt-9 cla-1 kcnl-1 ubc-17 unc-25 Y106G6G.2 ccb-1 unc-13 Y73F8A.5
